Organism: Homo sapiens
Source: Harmonizome dataset GeneRIF Biological Term Annotations
Set type: biological term
Association: gene-biological term associations from literature-supported statements describing functions of genes
Measurement: association by literature curation

Genes (16):
INS, SLC7A11, MTOR, ALK, IL6, PIK3R1, UCP1, PTPN11, PPARGC1A, IRS1, IGF1, FOXO4, SIRPA, PTPN13, PPARG, SLC2A4

Set: substrate1
